Structure: hyaloid vascular plexus
Species: Mus musculus
Database: Alliance of Genome Resources curated wild-type expression
Identifier: EMAPA:17303
Parent terms: is a vascular plexus; part of hyaloid cavity
Child terms with annotated genes: tunica vasculosa lentis (2); vasa hyaloidea propria (1)
Aspect: anatomical structure

Genes expressed here (54):
- Adamts9 (ADAM metallopeptidase with thrombospondin type 1 motif 9): (TS20, RNA in situ) PMID:27687499; (TS20, knock-in reporter) PMID:27687499; 5 more
- Angpt2 (angiopoietin 2): (TS24, immunohistochemistry) PMID:18836739
- Ano1 (anoctamin 1, calcium activated chloride channel): (TS20, RNA in situ) PMID:19059364; (TS22, RNA in situ) PMID:19059364; 1 more
- Ano6 (anoctamin 6): (TS20, RNA in situ) PMID:19059364; (TS22, RNA in situ) PMID:19059364
- Aoc3 (amine oxidase, copper containing 3): (TS22, immunohistochemistry) PMID:18729210; (TS25, immunohistochemistry) PMID:18729210
- B3glct (beta-3-glucosyltransferase): (TS20, RNA in situ) PMID:27687499
- Ccn2 (cellular communication network factor 2): (TS26, RNA in situ) PMID:12712324
- Cdkn1c (cyclin dependent kinase inhibitor 1C): (TS22, RNA in situ) PMID:10446277
- Cdkn2a (cyclin dependent kinase inhibitor 2A): (TS27, knock-in reporter) PMID:19465598
- Col4a1 (collagen, type IV, alpha 1): (TS20, immunohistochemistry) PMID:7678834; (TS20, RNA in situ) PMID:7678834; 7 more
- Dkk1 (dickkopf WNT signaling pathway inhibitor 1): (TS26, RNA in situ) PMID:15053977; (TS22, RNA in situ) PMID:15053977; 1 more
- Dkk2 (dickkopf WNT signaling pathway inhibitor 2): (TS20, RNA in situ) PMID:15053977; (TS26, RNA in situ) PMID:15053977; 1 more
- Dkk3 (dickkopf WNT signaling pathway inhibitor 3): (TS26, RNA in situ) PMID:15053977; (TS20, RNA in situ) PMID:15053977; 1 more
- Emcn (endomucin): (TS21, immunohistochemistry) PMID:19841260
- F11r (F11 receptor): (TS20, immunohistochemistry) PMID:17118692
- Fbn2 (fibrillin 2): (TS22, immunohistochemistry) PMID:27687499; (TS20, immunohistochemistry) PMID:27687499
- Fn1 (fibronectin 1): (TS22, immunohistochemistry) PMID:27687499; (TS20, immunohistochemistry) PMID:27687499
- Foxc1 (forkhead box C1): (TS20, knock-in reporter) PMID:9635428
- Gpsm2 (G-protein signalling modulator 2 (AGS3-like, C. elegans)): (TS27, immunohistochemistry) PMID:19122831; (TS28, immunohistochemistry) PMID:19122831
- Has1 (hyaluronan synthase 1): (TS25, immunohistochemistry) PMID:24057227
- Has2 (hyaluronan synthase 2): (TS25, immunohistochemistry) PMID:24057227
- Has3 (hyaluronan synthase 3): (TS25, immunohistochemistry) PMID:24057227
- Id1 (inhibitor of DNA binding 1, HLH protein): (TS19, RNA in situ) PMID:8922523; (TS24, RNA in situ) PMID:8922523; 1 more
- Id3 (inhibitor of DNA binding 3): (TS22, RNA in situ) PMID:8922523
- Itga4 (integrin alpha 4): (TS23, immunohistochemistry) PMID:12837626
- Itgb1 (integrin beta 1 (fibronectin receptor beta)): (TS23, immunohistochemistry) PMID:12837626
- Kcne3 (potassium voltage-gated channel, Isk-related subfamily, gene 3): (TS28, knock-in reporter) PMID:31754927
- Kdr (kinase insert domain protein receptor): (TS20, RNA in situ) PMID:10843775
- Lamc1 (laminin, gamma 1): (TS21, immunohistochemistry) PMID:22222602; (TS23, immunohistochemistry) PMID:22222602; 2 more
- Lamc3 (laminin gamma 3): (TS23, immunohistochemistry) PMID:22222602; (TS28, immunohistochemistry) PMID:22222602; 2 more
- Lyve1 (lymphatic vessel endothelial hyaluronan receptor 1): (TS27, immunohistochemistry) PMID:20688736
- Mmp17 (matrix metallopeptidase 17): (TS20, knock-in reporter) PMID:28926609; (TS19, knock-in reporter) PMID:28926609
- Mtus1 (mitochondrial tumor suppressor 1): (TS19, immunohistochemistry) PMID:24288149
- Notch1 (notch 1): (TS21, RNA in situ) PMID:15882997
- Notch2 (notch 2): (TS21, RNA in situ) PMID:15882997
- Notch4 (notch 4): (TS21, RNA in situ) PMID:15882997
- Nrp1 (neuropilin 1): (TS22, immunohistochemistry) PMID:21075075; (TS20, immunohistochemistry) PMID:21075075
- Ociad1 (OCIA domain containing 1): (TS21, immunohistochemistry) PMID:12889067
- Palmd (palmdelphin): (TS21, RNA in situ) PMID:16765103
- Pdgfrb (platelet derived growth factor receptor, beta polypeptide): (TS24, RNA in situ) PMID:8018985
- Pecam1 (platelet/endothelial cell adhesion molecule 1): (TS27, immunohistochemistry) PMID:20688736; (TS24, immunohistochemistry) PMID:20688736
- Plxna1 (plexin A1): (TS22, immunohistochemistry) PMID:21075075; (TS20, immunohistochemistry) PMID:21075075
- Pofut2 (protein O-fucosyltransferase 2): (TS20, RNA in situ) PMID:27687499
- Scube3 (signal peptide, CUB domain, EGF-like 3): (TS21, knock-in reporter) PMID:20957652
- Sema3a (sema domain, immunoglobulin domain (Ig), short basic domain, secreted, (semaphorin) 3A): (TS22, immunohistochemistry) PMID:21075075; (TS20, immunohistochemistry) PMID:21075075
- Serpinh1 (serine (or cysteine) peptidase inhibitor, clade H, member 1): (TS21, RNA in situ) PMID:8944545; (TS20, immunohistochemistry) PMID:8944545; 2 more
- Tmsb4x (thymosin, beta 4, X chromosome): (TS20, RNA in situ) PMID:8634336
- Wnt5a (WNT family member 5A): (TS23, RNA in situ) PMID:15053977; (TS22, RNA in situ) PMID:15053977; 2 more
- Wnt5b (WNT family member 5B): (TS26, RNA in situ) PMID:15053977; (TS20, RNA in situ) PMID:15053977; 2 more
- Wnt7a (WNT family member 7A): (TS26, RNA in situ) PMID:15053977; (TS22, RNA in situ) PMID:15053977; 2 more
- Wnt7b (WNT family member 7B): (TS20, RNA in situ) PMID:15053977
- Wnt8a (WNT family member 8A): (TS20, RNA in situ) PMID:15053977; (TS23, RNA in situ) PMID:15053977; 2 more
- Wnt8b (WNT family member 8B): (TS26, RNA in situ) PMID:15053977; (TS23, RNA in situ) PMID:15053977; 2 more
- Zfp354c (zinc finger protein 354C): (TS24, immunohistochemistry) PMID:12070276
